Organism: Homo sapiens
Source: miEAA, miRTarBase mature

microRNAs (3):
hsa-miR-210-3p, hsa-miR-330-3p, hsa-miR-598-3p

microRNA set: CASP8AP2
